# cell-cell junction organization (GO:0045216)

Organism: Drosophila melanogaster
Source: FlyEnrichr library GO Biological Process 2018
Set type: genes annotated to a Gene Ontology biological process

Genes (23):
alpha-Cat, aPKC, awd, bark, baz, CadN2, CG10702, cora, crb, jar, Magi, Mmp1, Mmp2, Nrx-IV, nullo, obe, p120ctn, Patj, sdt, sna, Src42A, Src64B, Traf4
